Set: Hypomagnesemia primary
Species: Homo sapiens
Database: Enrichr library Rare Diseases AutoRIF ARCHS4 Predictions
Set type: genes associated with a disease
Resource: https://amp.pharm.mssm.edu/geneshot/

Genes (200):
TMT1A, ZFYVE28, SEPTIN4, GRIN1, CYS1, DEFB1, RASL11A, CDH16, SLC25A18, DHX58, AMPD3, ALDH6A1, CRYL1, SLC25A23, PKHD1, GNG7, RUNDC3A, MTATP6P1, KCNT1, S100B, HSD17B14, ACOD1, MIOX, CPLX1, COBL,
EFHD1, PTH1R, PIM3, SLC12A1, IL27, KL, TPD52, EGF, KCNJ1, PLEKHM2, CPE, TRAF1, SPRYD3, CBX7, ITPK1, ASPNAT, LMTK1, RAPGEF5, NDRG2, GABRD, ASAH1, SLC8A2, RASGRF1, SFXN5, GPR37L1,
ATP1B2, TNIP3, TMEM144, FA2H, GCH1, ACSL6, MMP19, SNAP25, MT-ND6, CA11, MAST3, PPP2R2C, KIAA0513, HCN2, SGPP2, AIFM3, TNFSF9, PFKFB3, ZBED10P, ZC3H12A, SLC48A1, TEF, SCN1B, CHMP4B, AQP2,
CDK18, TFCP2L1, ATAD3C, SPTBN4, SCN2B, BHLHE41, TOLLIP, FGF1, PAX8, GAS7, P2RX7, SLAMF7, ATP6V1E1, TPCN1, TSPAN33, MOG, TTYH2, TICAM1, SLC6A17, NEUROD1, SPSB1, GPRC5B, FBXO2, DIRAS2, RANBP3L,
CD40, ATP6V0C, RP5-1187M17.10, IL1RN, PLEKHB1, BCL3, KCNIP3, FFAR3, NEURL3, ICAM1, SYN1, KCNJ9, SIRPA, ADORA2A, CPLX2, CLU, EPB41L3, PAQR6, MTURN, DNM1, AHCYL1, APOL2, NINJ1, AQP4, SLC22A8,
SLC22A12, NAPA, CAMTA2, CARNS1, HSPA2, MBP, QDPR, SLC17A7, WDR72, RBM47, SLC4A4, ABCA2, PACSIN1, KCNA2, LHPP, PRKCE, FAIM2, GRM4, SLC22A2, TOM1L2, TMEM235, CNP, CLTRN, SLC22A6, WBP2,
SLC60A1, ATP1A2, HEPN1, MT-ND2, THRA, IGIP, MT3, TP53INP2, NAT8, AIF1L, SLC16A12, RNF19B, ATP6V0A4, DNAJB2, PRKAR1B, UMOD, RAP1GAP, NEURL1, ETNPPL, DPP6, NIPAL4, SV2B, SLAMF1, CTSA, PTGIR,
TMEM72, SLC34A1, OGDHL, ITM2B, CLCNKA, TUBB4A, ATP1B1, PHYHIP, DBNDD2, CAMK2B, ZBTB7A, WI2-1896O14.1, IDS, RPH3A, LYNX1, TPPP, SLC12A5, PTGDS, LGI3, DMTN, MST1L, KCNJ16, CLCNKB, FBXL16, GATM
